# root resorption

Organism: Rattus norvegicus
Source: Alliance of Genome Resources disease annotations
Evidence codes: IEP expression pattern

Resorption in which cementum or dentin is lost from the root of a tooth owing to cementoclastic or osteoclastic activity in conditions such as trauma of occlusion or neoplasms. (Dorland, 27th ed)

Associated genes (2):
- Tnf (tumor necrosis factor): marker, IEP PMID:22372265
- Tnfrsf1a (TNF receptor superfamily member 1A): marker, IEP PMID:22372265

Identifier: DOID:14550
Parent terms: is a tooth resorption
